Organism: Homo sapiens
Source: Rat Genome Database disease ontology annotations
Evidence codes: EXP inferred from experiment; IAGP association of genotype and phenotype

Genes annotated directly (3):
- EYA1 (EYA transcriptional coactivator and phosphatase 1): EXP from CTD; IAGP from ClinVar; IAGP from ClinVar PMID:10464653; 9 more
- GREB1L (GREB1 like retinoic acid receptor coactivator): IAGP from ClinVar
- SIX1 (SIX homeobox 1): IAGP from ClinVar PMID:12843324

Further genes annotated to more specific terms (1):
- SCN5A (sodium voltage-gated channel alpha subunit 5)

Disease: branchiootic syndrome
A syndrome characterized by malformations of the outer, middle and inner ear and branchial and renal malformations. Mutations of the EYA1, SIX1 and SIX5 genes are associated with the syndrome.
Identifier: DOID:0060232
Synonyms: BOR; BO syndrome; Branchiootic dysplasia
Parent terms: is a branchiootorenal syndrome
Child terms with annotated genes: branchiootic syndrome 1 (3); branchiootic syndrome 3 (1)
